Organism: Caenorhabditis elegans
Source: WormEnrichr library GO Biological Process AutoRIF
Set type: genes linked to the term through PubMed papers that mention both

Genes (25):
- acs-18 (Long-chain-fatty-acid--CoA ligase)
- cpna-1 (Copine family protein 1)
- daf-12 (Nuclear hormone receptor HR3;Nuclear hormone receptor family member daf-12)
- eef-2 (Elongation factor 2)
- efk-1 (Eukaryotic elongation factor 2 kinase)
- eftu-2 (Tr-type G domain-containing protein)
- erm-1 (Moesin/ezrin/radixin homolog 1)
- gdh-1 (Glutamate dehydrogenase)
- gld-1 (Female germline-specific tumor suppressor gld-1)
- gna-2 (glucosamine-phosphate N-acetyltransferase)
- gpd-3 (Glyceraldehyde-3-phosphate dehydrogenase 3)
- lbp-6 (Fatty acid-binding protein homolog 6)
- lim-9 (LIM domain protein;LIM zinc-binding domain-containing protein;Protein espinas)
- lin-14 (Protein lin-14)
- lin-28 (Protein lin-28)
- myo-3 (Myosin-3)
- ndk-1 (Nucleoside diphosphate kinase)
- parp-1 (Poly)
- parp-2 (Poly)
- pat-6 (Paralyzed arrest at two-fold protein 6)
- piga-1 (PIGA GPI anchor biosynthesis domain-containing protein)
- pigv-1 (GPI mannosyltransferase pigv-1)
- scpl-1 (CTD small phosphatase-like protein 1)
- unc-96 (CRE-UNC-96 protein)
- Y75B12B.1 (Mos1 transposase HTH domain-containing protein)

Gene list: translational elongation (GO:0006414)
